Set: Multiple endocrine neoplasia type 2
Species: Homo sapiens
Database: Enrichr library Rare Diseases GeneRIF ARCHS4 Predictions
Set type: genes associated with a disease
Resource: https://www.ncbi.nlm.nih.gov/gene/about-generif

Genes (200):
DDB1, INTS1, YKT6, RAB35, FBXL19, CPSF7, MLLT1, PTBP1, HNRNPL, LAMB2, TRIM28, MLEC, PANK3, STRN, NDST1, DDX42, PRKCSH, GLYR1, AKT1, PRPF19, UBR4, GPR107, EIF4G1, ARHGAP35, ASXL1,
CARM1, SENP3, PHRF1, ILF3, PCNX3, ZC3H7B, UPF1, CCAR2, BLTP2, UBTF, UBA1, PTMS, DAG1, SEC61A1, ISY1-RAB43, PLCG1, APP, GANAB, PRR12, SLC7A1, STRN4, ZDHHC5, CTNNA1, AP2B1, ZNF664,
SP1, SUPT6H, TAF15, AP3D1, TMEM63B, TBC1D9B, GATAD2A, LRRC59, CDC42BPB, TM9SF3, SCRIB, HDGF, UBE3C, CALR, YBX1, FUBP3, PKM, SPTAN1, EEF2, SPTBN1, PIP5K1A, PBX2, SZRD1, RAD23B, VARS1,
RNF40, TTYH3, TRAPPC10, FLNA, TLN1, SKI, SMG5, CHPF2, IPO7, ECE1, MGAT4B, RAI1, DNM2, NOMO1, KDM5C, TCF20, NACC1, TRRAP, SELENON, GCN1, TNPO2, PRRC2B, HMGXB3, HUWE1, MTOR,
CANX, APH1A, MAZ, SHC1, USP19, CHD3, NFE2L1, LONP1, MEGF8, CNOT12, FAM120A, BAG6, CLUH, TRIP12, NOP9, KDM3B, MINK1, TAOK2, FAM168B, UBQLN1, ACTN4, ADIPOR2, FAM168A, ATXN2L, CLTC,
KHSRP, SREBF2, WDR82, PTPN23, ATRN, WNK1, EXOC7, ANKRD52, CNOT1, MCM3AP, U2AF2, TRIO, NCOR2, DVL3, POM121, SIN3B, GNB2, ARHGEF11, TRAF7, LARP1, ARF3, BCL9L, LAMC1, HYOU1, SLC12A4,
CIC, ERF, LMNB2, HNRNPUL1, SBF1, HCFC1, EIF3B, MPRIP, GNB1, ANAPC2, NELFB, UBFD1, SRCAP, ATXN7L3, GBF1, NUMA1, ZFP91, ATP2A2, HDLBP, PRPF8, ATN1, DLST, GTF3C1, SEPTIN9, SNRNP200,
PTPN11, PTPA, HIRA, POLR2A, SRRM2, ACIN1, SEC16A, HNRNPUL2, GTF2I, CENPB, MYH9, INCENP, DYNC1H1, CHD4, ABL1, MOGS, PRRC2A, SLC4A2, MTPN, INPPL1, SCAF1, SLC39A7, MTA1, HTT, PIEZO1
